Organism: Sus scrofa
Source: Gene Ontology annotations
Aspect: biological process
Evidence codes: IBA biological aspect of ancestor; IEA electronic annotation

Genes annotated directly (4):
- NR3C1 (nuclear receptor subfamily 3 group C member 1): involved in, IEA
- VPS54 (VPS54 subunit of GARP complex): involved in, IEA
- FAS (Fas cell surface death receptor): involved in, IBA
- ATF2 (activating transcription factor 2): involved in, IEA

GO term: motor neuron apoptotic process
Any apoptotic process in a motor neuron, an efferent neuron that passes from the central nervous system or a ganglion toward or to a muscle and conducts an impulse that causes movement.
Identifier: GO:0097049
Synonyms: motoneuron apoptosis
Parent terms: is a neuron apoptotic process
